GO term: pentose transmembrane transport
Species: Escherichia coli K-12
Database: Gene Ontology annotations
Description: The process in which pentose is transported across a lipid bilayer, from one side of a membrane to the other. A pentose is any aldose with a chain of five carbon atoms in the molecule.
Identifier: GO:0015750
Parent terms: is a monosaccharide transmembrane transport
Child terms with annotated genes: arabinose transmembrane transport (8); D-ribose transmembrane transport (9); D-xylose transmembrane transport (4)
Aspect: biological process
Evidence codes: IEA electronic annotation

Complexes and other annotated entities (1):
- D-mannose-specific enzyme II complex: involved in, IEA

Further genes annotated to more specific terms (16):
alsB, rbsB, fucP, xylE, araF, rbsC, araG, alsC, xylF, araH, alsA, ompL, rbsA, araE, xylG, xylH
